Organism: Homo sapiens
Source: Enrichr library DSigDB
Set type: genes related to a drug: targets, kinase assay hits, perturbation signatures and literature links
Resource: http://tanlab.ucdenver.edu/DSigDB/DSigDBv1.0/

Genes (12):
ADRA1B EHMT2 ADRA1D GAPDH HIF1A KDM4E RECQL PTGER2 ALOX15 POLK ADRA1A HSD17B10

Set: levonordefrin TTD 00008958
